# cellular hyperosmotic response

Organism: Nakaseomyces glabratus CBS 138
Source: Gene Ontology annotations
Aspect: biological process
Evidence codes: IEA electronic annotation; IMP mutant phenotype

Any process that results in a change in state or activity of a cell (in terms of movement, secretion, enzyme production, gene expression, etc.) as a result of detection of, or exposure to, a hyperosmotic environment, i.e. an environment with a higher concentration of solutes than the organism or cell.

Genes annotated directly (2):
- CAGL0E05940g: acts upstream of or within, IEA
- STE11 (mitogen-activated protein kinase kinase kinase STE11): acts upstream of or within, IMP PMID:16110782

Identifier: GO:0071474
Synonyms: cellular HOG response; cellular hypertonic response; cellular response to hypertonicity
Parent terms: is a hyperosmotic response; is a cellular response to osmotic stress
